# oxidoreductase activity, acting on the CH-NH2 group of donors, NAD or NADP as acceptor

Organism: Rattus norvegicus
Source: Gene Ontology annotations
Aspect: molecular function
Evidence codes: IEA electronic annotation

Catalysis of an oxidation-reduction (redox) reaction in which a CH-NH2 group acts as a hydrogen or electron donor and reduces NAD+ or NADP.

Genes annotated directly (1):
- Glud1 (glutamate dehydrogenase 1): enables, IEA

Further genes annotated to more specific terms (1):
Aspdh

Identifier: GO:0016639
Parent terms: is a oxidoreductase activity, acting on the CH-NH2 group of donors
Child terms with annotated genes: amino-acid dehydrogenase [NAD(P)+] activity (2)
